GO term: poly-ADP-D-ribose binding
Species: Canis lupus familiaris
Database: Gene Ontology annotations
Description: Binding to polymeric ADP-D-ribose, a polymer that is composed of poly-ADP-D-ribose units linked through 1,2-glycosidic bonds at the ribose ring.
Identifier: GO:0072572
Synonyms: pADPr binding
Parent terms: is a carbohydrate derivative binding
Aspect: molecular function
Evidence codes: IEA electronic annotation

Genes annotated directly: enables, IEA (4):
RNF146, APLF, XRCC1, HPF1
